# L-glutamine transport

Organism: Arabidopsis thaliana
Source: Gene Ontology annotations
Aspect: biological process
Evidence codes: IDA direct assay; IEA electronic annotation

The directed movement of glutamine, 2-amino-4-carbamoylbutanoic acid, into, out of or within a cell, or between cells, by means of some agent such as a transporter or pore.

Genes annotated directly (2):
- AAT1 (amino acid transporter 1): involved in, IDA PMID:8618839
- CAT8 (cationic amino acid transporter 8): involved in, IDA PMID:20111724

Genes annotated directly: involved in, IEA (5):
- UMAMIT29 (nodulin MtN21 /EamA-like transporter family protein)
- UMAMIT14 (nodulin MtN21 /EamA-like transporter family protein)
- UMAMIT28 (nodulin MtN21 /EamA-like transporter family protein)
- UMAMIT11 (nodulin MtN21 /EamA-like transporter family protein)
- AAP1 (amino acid permease 1)

Further genes annotated to more specific terms (1):
- GDU1 (glutamine dumper 1)

Identifier: GO:0006868
Parent terms: is a neutral amino acid transport; is a L-amino acid transport
Child terms with annotated genes: L-glutamine secretion (1); L-glutamine import across plasma membrane (2)
